Organism: Canis lupus familiaris
Source: Gene Ontology annotations
Aspect: molecular function
Evidence codes: IBA biological aspect of ancestor; IEA electronic annotation

Genes annotated directly (3):
- CD38 (CD38 molecule): enables, IEA; IBA
- SARM1 (sterile alpha and TIR motif containing 1): enables, IEA
- BST1 (bone marrow stromal cell antigen 1): enables, IEA; IBA

GO term: NAD+ nucleosidase activity, cyclic ADP-ribose generating
Catalysis of the reaction: NAD+ + H2O = ADP-D-ribose + nicotinamide + H+, in a two step reaction: first an ADP-ribosyl cyclase reaction to synthesise cyclic ADP-ribose, followed by a cyclic ADP-ribose hydrolase reaction to generate (linear) ADP-ribose.
Identifier: GO:0061809
Synonyms: ADP-ribosyl cyclase/cyclic ADP-ribose hydrolase
Parent terms: is a hydrolase activity, hydrolyzing N-glycosyl compounds
